GO0019048 virus host interaction
Mus musculus, miEAA, miRWalk GO mature

microRNAs (15):
mmu-miR-124-3p, mmu-miR-149-5p, mmu-miR-155-5p, mmu-miR-190a-5p, mmu-miR-223-3p, mmu-miR-24-3p, mmu-miR-30e-5p, mmu-miR-324-3p, mmu-miR-340-5p, mmu-miR-34b-5p, mmu-miR-362-5p, mmu-miR-425-5p, mmu-miR-758-3p, mmu-miR-7b-5p, mmu-miR-9-5p
